Phenotype: copulation variant
Species: Caenorhabditis elegans
Database: WormBase phenotype annotations
Description: Animals exhibit variations in any processes that lead to the successful transfer of sperm from one organism to another.
Identifier: WBPhenotype:0000647
Parent terms: is a organism behavior variant
Child terms with annotated genes: male mating variant (223); hermaphrodite mating variant (11)

Genes whose perturbation gives this phenotype (3):
- tra-1 (Sex-determining transformer protein 1): (allele) WBPaper00000178
- cod-3: (allele) WB:WBVar00248924
- tra-2 (Sex-determining transformer protein 2): (allele) WBPaper00000178

Further genes annotated to more specific terms (225):
acy-4, adt-1, arl-3, asb-1, asg-2, atp-2, bar-1, bas-1, basl-1, bus-12, bus-17, bus-18, bus-2, bus-4, bus-8B, C09G12.5, C49C3.11, cat-1, cat-2, cat-4, ccpp-1, ceh-20, ceh-60, che-10, che-11,
che-12, che-13, che-14, che-2, che-3, cil-5, cil-7, clc-4, clec-136, clec-137, cod-1, cod-10, cod-11, cod-12, cod-13, cod-14, cod-15, cod-2, cod-4, cod-5, cod-6, cod-7, cog-1, cogc-1, cwp-5,
daf-10, daf-12, daf-19, daf-2, daf-6, dgk-1, die-1, dpy-19, dpy-30, dyf-1, dyf-11, dyf-13, dyf-3, dyf-4, dyf-5, dyf-6, dyf-7, dyf-9, eat-2, eat-4, eff-1, egl-10, egl-13, egl-14, egl-18,
egl-19, egl-2, egl-27, egl-36, egl-4, egl-43, egl-44, egl-45, egl-46, egl-47, egl-5, egl-50, egl-8, emb-26, F16B3.4, F17E9.3, F20C5.11, F23A7.1, F36H5.17, F55A8.7, F56D2.8, F59G1.10, F59G1.12, F59G1.13, F59G1.4,
fasn-1, fbf-1, fbf-2, fer-6, fip-3, fipr-17, flp-10, flp-12, flp-20, flp-8, frm-8, goa-1, grd-4, hcd-1, hcd-2, hyls-1, inpp-1, inpp-5K, itr-1, kap-1, kel-3, kin-10, kin-3, klp-11, klp-6,
let-23, let-60, lev-11, lev-9, lex-1, lin-1, lin-11, lin-12, lin-13, lin-15, lin-15A, lin-15B, lin-17, lin-25, lin-26, lin-31, lin-32, lin-39, lin-4, lov-1, lov-3, mab-21, mab-3, mab-31, madd-2,
mec-1, mec-10, mec-4, mec-8, mup-2, mup-4, nck-1, ncs-4, nphp-1, nphp-4, nssp-59, nssp-78, nssp-86, ogt-1, osm-1, osm-3, osm-5, osm-6, pdf-1, pdfr-1, pha-1, phm-2, pkd-2, plc-3, R102.1,
rax-3, rax-4, rax-5, rax-6, rnt-1, sax-2, scc-2, ser-1, shl-1, spk-1, sqt-3, srf-10, srf-3, srz-37, stam-1, swm-1, T08G5.19, tax-6, tba-6, tba-9, tbb-4, tnt-2, tnt-3, tnt-4, tps-2,
unc-103, unc-122, unc-18, unc-20, unc-27, unc-31, unc-43, unc-45, unc-55, unc-7, unc-79, unc-83, unc-84, unc-93, vab-3, vps-18, xbx-1, Y110A2AL.7, Y41E3.6, Y48A6C.11, Y48A6C.12, Y75B8A.33, ZC247.1, ZC247.2, ZC247.6
